aerenchyma formation
Arabidopsis thaliana, Gene Ontology annotations

The process that gives rise to aerenchyma, parenchyma tissue containing particularly large intercellular spaces of schizogenous or lysigenous origin. This process pertains to the initial formation of a structure from unspecified parts.

Identifier: GO:0010618
Parent terms: is a anatomical structure formation involved in morphogenesis
Aspect: biological process
Evidence codes: IMP mutant phenotype

Genes annotated directly (3):
- EDS1 (alpha/beta-Hydrolases superfamily protein): acts upstream of or within, IMP PMID:18055613
- LSD1 (LSD1 zinc finger family protein): acts upstream of or within, IMP PMID:18055613
- PAD4 (alpha/beta-Hydrolases superfamily protein): acts upstream of or within, IMP PMID:18055613
